MYOD1 (myogenic differentiation 1)
Homo sapiens, ChEA3 tissue library, upper GI

Content: genes co-expressed with the factor in samples of this tissue

Co-expressed genes (300):
DPRXP5 MRPS10P2 SYF2P2 CICP2 TBC1D3JP RP11-257I8.1 RP11-451O18.1 DEFB104A CICP17 ABC12-47964100C23.1 DEFB104B ZDHHC20P4 GIMAP3P C10orf62 IMMTP1 E2F3P1 RP11-210K20.6 RP11-478C1.8 FNDC8 RP3-437C15.1 XBP1P1 RP11-288C17.1 EIF4A2P1 PLA2G12AP1 FREY1
RP11-293A21.2 PKMP2 RP11-173G21.1 RP11-598O12.1 RP11-792A8.3 PSMC1P10 RP11-274J7.3 GPR151 KCTD9P2 AC003002.6 AC006449.1 AC006449.2 EIF4BP3 THEM5 AP004289.1 ILF2P1 RP11-425L10.1 DDX18P5 RP11-181C21.4 TDRD15 AC000089.3 OTOP2 CH17-12M21.1 SHLD2P3 FETUB
GYS2 FDPSP2 KRT79 IL36B SLC25A6P2 UPK3BP1 H2AZP3 RP11-510I21.1 RPL21P12 GOT2P2 IFNE ZBED2 GNAT2 RP11-62J1.3 BUB1B-PAK6 HSPA8P9 RP11-340I6.6 RPSAP46 RP11-315D13.1 ATP13A4 RP11-1223D19.2 TRIM16L SLC66A1LP HNRNPRP1 ATP6V0A4
RP11-368J22.2 RP3-514P16.1 RPL4P2 RP1-232L22__B.1 FHIP1A CD1E CYP2C18 ZNF322P1 GPR75 EEF1A1P10 PNLIPRP3 URGCP-MRPS24 H3C8 CTD-2132N18.3 IGKV2D-29 PARP1P1 KLK10 HINT3 RP11-584P21.4 BMX ERMP1 CWH43 RP11-651P23.4 RP11-566K11.2 FCGR2A
CERS3 IL13RA1 CBX3P9 HNRNPA3P7 NAMPTP1 POF1B DSG1 CH507-9B2.4 BZW1P2 DSG4 CIMAP2 MFSD1 SLC2A3P1 SMURF2 PCDHGB3 SDR16C5 TGM5 ZPR1 AC018755.18 EPGN MBOAT2 CTC1 DENND2C TIAM1 DOCK9
S100A7A TMPRSS11A ACP3 EPHX3 FAM135A PRRG2 MTND4P13 PGLYRP3 XKRX MBOAT1 SORT1 RP11-526A4.1 HES7 PROS1 CKMT1A GNPTAB CXCR2 CH17-184J24.1 ADAM1A TAF1D SERPINB11 MPZL2 IL36R AC073610.5 NUDT4B
NUDT4P2 RP11-309P22.1 ADGRF4 AC005943.2 BIVM-ERCC5 NIPAL1 GJB6 RP11-1012A1.4 LMTK2 USH1G CLDN17 KCNJ5-AS1 SCAND3 SLC22A3 CARD6 GRHL3 UNC13B AC017079.4 MAP3K9 ZNF750 TMEM154 RACK1 PPP2R2C AC016739.2 FBXW10B
CLCA2 PRKCH ME1 MAPK13 NDST1 UST PHB2 TNPO1P3 GDF7 PLBD1 KRT27 LYPD3 ZNF75A GRAP RASAL1 SACK1F CTD-2349P21.1 IGHV2-70 TMPRSS11D CCNYL1 GNL3 POC1B-GALNT4 GABRQ FAT2 CEP295NL
IL2RB EEF1A1P28 RRAGD DBH MREG TREX2 RP1-317E23.6 CD3E KCNK7 TMEM165 CASTOR2 STXBP5 FTH1P16 NF1P8 BNIPL DIO2 HIPK2 PPP4R1 RP11-146N23.1 EIF4A2 RP11-111F16.2 UGT1A7 GALNT14 GSDMC CEACAM5
PCDHGB5 DUOX1 AC015688.3 RP11-61N20.3 SNHG32 PGM2 TMX2P1 AL354828.2 RAB4B-EGLN2 CRYBG1 AIF1L ADCY3 ACOX1 SIAE IPPK PCDH1 LNX1 IL36RN RGS17P1 PLS1 RP11-326A19.5 KLK12 PBX2P1 SBF1 BLTP2
ELOA3BP MAN2A1 NIPAL2 SCNN1B TENM4 GALNT12 MDGA1 MAP4K5 RPL3 TTC9 PDZK1IP1 PGD RELCH ACACA PFKFB4 MTPN ADCY9 RP11-618P17.4 TRAPPC10 CCAR1 TRIM16 CEACAM1 CACNA2D4 PDCD6IPP1 CELSR1
NPM1P14 MSMO1 TMPRSS11E RPL21 UBAP2 SLC6A1 SLC5A1 RP11-6J24.3 PPP2R5A KREMEN1 NT5C2 XDH NBPF26 ITSN2 C19orf48P HSPA1L TMEM107 TAS1R3 BMS1P8 RLIMP2 NOP56 IL1RN FAM3C2P SPRR2F WNK1
